Organism: Mus musculus
Source: Alliance of Genome Resources curated wild-type expression (part 2 of 5)
Aspect: anatomical structure

Genes expressed here, continued:
- Sgsm3 (small G protein signaling modulator 3): (TS23, RNA in situ) PMID:21267068
- Cnot4: (TS27, RNA in situ) PMID:16033648
- Atp6v1d: (TS23, RNA in situ) PMID:21267068
- Ndfip1: (TS23, RNA in situ) PMID:21267068
- Arhgap21: (TS23, RNA in situ) PMID:21267068
- Rbm25: (TS27, RNA in situ) PMID:16033648
- Moap1 (modulator of apoptosis 1): (TS23, RNA in situ) PMID:21267068
- Ugt1a6b: (TS23, RNA in situ) PMID:21267068
- Fhod1: (TS23, RNA in situ) PMID:21267068
- Mir669a-7: (TS23, RNA in situ) PMID:21267068
- Ago2: (TS27, RNA in situ) PMID:16033648
- Gdpd1: (TS23, RNA in situ) PMID:21267068
- Piwil2: (TS27, RNA in situ) PMID:16033648
- 4833439L19Rik: (TS23, RNA in situ) PMID:21267068
- Polr1b: (TS27, RNA in situ) PMID:16033648
- Wdr37: (TS23, RNA in situ) PMID:21267068
- Orai2: (TS23, RNA in situ) PMID:21267068
- Fnbp1 (formin binding protein 1): (TS23, RNA in situ) PMID:21267068
- Slc6a15: (TS23, RNA in situ) PMID:21267068
- Kifap3: (TS23, RNA in situ) PMID:21267068
- Ccdc171: (TS23, RNA in situ) PMID:21267068
- Neurl1a: (TS20, RNA in situ) PMID:11997106
- Cdkn2a: (TS23, RNA in situ) PMID:21267068
- Rala: (TS24, RNA in situ) PMID:11025226; (TS23, RNA in situ) PMID:21267068; 1 more
- Sucla2: (TS23, RNA in situ) PMID:21267068
- Ssbp2: (TS23, RNA in situ) PMID:21267068
- Taf13: (TS23, RNA in situ) PMID:21267068
- Dynll2: (TS23, RNA in situ) PMID:21267068
- Mir452: (TS23, RNA in situ) PMID:21267068
- Mex3a: (TS27, RNA in situ) PMID:16033648
- Psip1: (TS23, RNA in situ) PMID:21267068
- Cfl1: (TS21, RNA in situ) PMID:15649475
- Rn7sk: (TS27, RNA in situ) PMID:16033648
- Wasf1: (TS23, RNA in situ) PMID:21267068
- Abhd4: (TS23, RNA in situ) PMID:21267068
- Tgif2: (TS23, RNA in situ) PMID:15749073; (TS20, RNA in situ) PMID:15749073
- Ago1: (TS23, RNA in situ) PMID:21267068
- Ptprs (protein tyrosine phosphatase receptor type S): (TS23, RNA in situ) PMID:21267068
- Myef2: (TS27, RNA in situ) PMID:16033648
- Trappc14 (trafficking protein particle complex 14): (TS23, RNA in situ) PMID:21267068
- Slc25a27: (TS23, RNA in situ) PMID:21267068
- Lsm4: (TS27, RNA in situ) PMID:16033648
- Polb: (TS23, RNA in situ) PMID:21267068
- Spry4: (TS23, RNA in situ) PMID:21267068; (TS22, RNA in situ) PMID:11731251
- Dctn5: (TS23, RNA in situ) PMID:21267068
- Akap1: (TS27, RNA in situ) PMID:16033648
- Arid5a: (TS23, RNA in situ) PMID:21267068
- Nf1: (TS23, RNA in situ) PMID:21267068
- Tut1: (TS27, RNA in situ) PMID:16033648
- Abhd17c: (TS23, RNA in situ) PMID:21267068
- Plxdc2: (TS23, knock-in reporter) PMID:17280871
- Akap6: (TS23, RNA in situ) PMID:21267068
- Klc1: (TS23, RNA in situ) PMID:21267068
- Ppp3ca: (TS23, RNA in situ) PMID:21267068
- Pgk1: (TS23, RNA in situ) PMID:21267068; (TS21, RT-PCR) PMID:19877281
- Slc26a9: (TS23, RNA in situ) PMID:21267068
- Samd7: (TS23, RNA in situ) PMID:21267068
- Mfhas1: (TS23, RNA in situ) PMID:21267068
- Stam2: (TS25, knock-in reporter) PMID:22143071; (TS23, knock-in reporter) PMID:22143071; 4 more
- Stra6: (TS24, RNA in situ) PMID:9203140; (TS23, RNA in situ) PMID:21267068
- Kctd16: (TS23, RNA in situ) PMID:21267068
- Pirt: (TS23, RNA in situ) PMID:21267068; (TS21, RNA in situ) PMID:16139508
- Slc17a5: (TS21, immunohistochemistry) PMID:16023578; (TS19, immunohistochemistry) PMID:16023578
- Ly6h: (TS23, RNA in situ) PMID:21267068
- Reep2: (TS23, RNA in situ) PMID:21267068
- Cdk5r2: (TS23, RNA in situ) PMID:21267068
- Rab2b: (TS23, RNA in situ) PMID:21267068
- Mir187: (TS23, RNA in situ) PMID:21267068
- Ptdss1 (phosphatidylserine synthase 1): (TS23, RNA in situ) PMID:21267068
- Cdipt: (TS23, RNA in situ) PMID:21267068
- Tlx2: (TS17, RNA in situ) PMID:9176491; (TS16, RNA in situ) PMID:7747804; 1 more
- Disp2 (dispatched RND transporter family member 2): (TS23, RNA in situ) PMID:21267068
- Cdk14: (TS23, RNA in situ) PMID:21267068; (TS22, RNA in situ) PMID:9547506
- Cd96: (TS23, RNA in situ) PMID:21267068
- Rbm5: (TS27, RNA in situ) PMID:16033648
- Rab3d: (TS23, RNA in situ) PMID:21267068
- Sf3b6: (TS27, RNA in situ) PMID:16033648
- Arg1: (TS27, RNA in situ) PMID:12049781
- Hectd4 (HECT domain E3 ubiquitin protein ligase 4): (TS23, RNA in situ) PMID:21267068
- Flywch1: (TS23, RNA in situ) PMID:21267068
- Senp5: (TS23, RNA in situ) PMID:21267068
- Ap3s2: (TS23, RNA in situ) PMID:21267068
- Nicn1: (TS23, RNA in situ) PMID:21267068
- Ahcyl2: (TS23, RNA in situ) PMID:21267068
- Cript: (TS23, RNA in situ) PMID:21267068
- Scn11a: (TS28, RT-PCR) PMID:10623609; (TS23, RNA in situ) PMID:21267068
- Larp7: (TS27, RNA in situ) PMID:16033648
- Iqcj: (TS23, RNA in situ) PMID:21267068
- Tapbp: (TS23, RNA in situ) PMID:21267068
- Ptpn23 (protein tyrosine phosphatase, non-receptor type 23): (TS24, knock-in reporter) PMID:19378249
- Zcchc7 (zinc finger, CCHC domain containing 7): (TS23, RNA in situ) PMID:21267068; (TS27, RNA in situ) PMID:16033648
- Sox11: (TS20, RNA in situ) PMID:9337129; (TS23, RNA in situ) PMID:9337129
- Tardbp: (TS27, RNA in situ) PMID:16033648
- Mir297a-3: (TS23, RNA in situ) PMID:21267068
- Sgtb: (TS23, RNA in situ) PMID:21267068
- Casz1: (TS23, RNA in situ) PMID:21267068; (TS19, RNA in situ) PMID:12351199
- Nob1: (TS23, RNA in situ) PMID:21267068
- Osbpl3: (TS23, RNA in situ) PMID:21267068
- Rbms1: (TS27, RNA in situ) PMID:16033648
- Bcl11b: (TS22, RNA in situ) PMID:15465497
- Shisa4: (TS22, RNA in situ) PMID:17481602
- Stx12: (TS23, RNA in situ) PMID:21267068; (TS20, immunohistochemistry) PMID:12172780
- Ranbp3: (TS27, RNA in situ) PMID:16033648
- Rhoh: (TS23, RNA in situ) PMID:21267068
- 5730409E04Rik: (TS23, RNA in situ) PMID:21267068
- Ncoa3: (TS27, RNA in situ) PMID:16033648
- Mir673: (TS23, RNA in situ) PMID:21267068
- D930028M14Rik: (TS23, RNA in situ) PMID:21267068
- Wnt5b: (TS23, RNA in situ) PMID:21267068
- Slc25a39: (TS23, RNA in situ) PMID:21267068
- Tmem176a: (TS23, RNA in situ) PMID:21267068
- Mitf (melanogenesis associated transcription factor): (TS23, RNA in situ) PMID:21267068
- Amy: (TS23, RNA in situ) PMID:21267068
- Frmpd2: (TS23, RNA in situ) PMID:21267068
- Utrn: (TS20, RNA in situ) PMID:8589441; (TS23, RNA in situ) PMID:21267068
- Nes: (TS20, immunohistochemistry) PMID:8756286; (TS22, immunohistochemistry) PMID:8756286; 1 more
- Fads3: (TS23, RNA in situ) PMID:21267068
- Uchl4: (TS23, RNA in situ) PMID:21267068
- Crtac1: (TS23, RNA in situ) PMID:21267068
- Itpk1: (TS17, knock-in reporter) PMID:19482943; (TS20, knock-in reporter) PMID:19482943; 1 more
- Itfg1: (TS23, RNA in situ) PMID:21267068
- Zfp811: (TS23, RNA in situ) PMID:21267068
- Lrrc4b: (TS17, RNA in situ) PMID:18848646
- Cox19 (cytochrome c oxidase assembly protein 19): (TS23, RNA in situ) PMID:21267068
- Wnk1: (TS28, RNA in situ) PMID:23451271; (TS23, RNA in situ) PMID:23451271; 2 more
- Kmt2d: (TS21, RNA in situ) PMID:31228576
- Zrsr2-ps1: (TS23, RNA in situ) PMID:21267068; (TS27, RNA in situ) PMID:16033648
- Pcyt1b: (TS23, RNA in situ) PMID:21267068
- Abcg4: (TS23, RNA in situ) PMID:21267068
- 2510009E07Rik: (TS23, RNA in situ) PMID:21267068
- Daam1: (TS17, RNA in situ) PMID:15533824
- Gpr137: (TS23, RNA in situ) PMID:21267068
- Pcmtd1: (TS23, RNA in situ) PMID:21267068
- Jdp2: (TS23, RNA in situ) PMID:21267068
- Smad6: (TS23, RNA in situ) PMID:11231077
- Ccdc60: (TS23, RNA in situ) PMID:21267068
- Usp22: (TS23, RNA in situ) PMID:21267068; (TS20, knock-in reporter) PMID:30718289
- Six1 (sine oculis-related homeobox 1): (TS17, RT-PCR) PMID:32047912; (TS17, immunohistochemistry) PMID:23643939; 1 more
- Lpar2: (TS23, RNA in situ) PMID:21267068; (TS21, RNA in situ) PMID:12401212
- Adar: (TS23, RNA in situ) PMID:21267068; (TS27, RNA in situ) PMID:16033648
- Mindy3: (TS23, RNA in situ) PMID:21267068
- Slc66a2: (TS23, RNA in situ) PMID:21267068
- Syt9: (TS23, RNA in situ) PMID:21267068
- Pcbp4: (TS27, RNA in situ) PMID:16033648; (TS23, RNA in situ) PMID:21267068
- Rbm10: (TS27, RNA in situ) PMID:16033648
- Htr3b: (TS23, RNA in situ) PMID:21267068
- Mir672: (TS23, RNA in situ) PMID:21267068
- Zbtb18: (TS20, RNA in situ) PMID:17447250
- Itga3: (TS23, RNA in situ) PMID:21267068
- Gm16434: (TS23, RNA in situ) PMID:21267068
- Dok4: (TS23, RNA in situ) PMID:21267068
- Phf13: (TS23, RNA in situ) PMID:21267068
- Srek1ip1: (TS27, RNA in situ) PMID:16033648
- Pde11a (phosphodiesterase 11A): (TS28, immunohistochemistry) PMID:33127481
- Csnk1e: (TS23, RNA in situ) PMID:21267068
- Polr2e: (TS23, RNA in situ) PMID:21267068
- Fscn1 (fascin actin-bundling protein 1): (TS20, RNA in situ) PMID:15465486; (TS22, RNA in situ) PMID:15465486; 1 more
- Zcchc13 (zinc finger, CCHC domain containing 13): (TS27, RNA in situ) PMID:16033648
- Dhx9: (TS23, RNA in situ) PMID:21267068; (TS27, RNA in situ) PMID:16033648
- Parp6: (TS23, RNA in situ) PMID:21267068
- Rimklb: (TS23, RNA in situ) PMID:21267068
- D930030O05Rik: (TS23, RNA in situ) PMID:21267068
- Nyap1: (TS23, RNA in situ) PMID:21267068
- Sort1 (sortilin 1): (TS26, RNA in situ) PMID:10064893
- Hsp90aa1: (TS23, RNA in situ) PMID:21267068
- Npy5r: (TS21, RT-PCR) PMID:19877281
- Dpf2: (TS16, northern) PMID:10602997; (TS22, northern) PMID:10602997; 4 more
- Mir468: (TS23, RNA in situ) PMID:21267068
- Arhgap12: (TS23, RNA in situ) PMID:21267068
- Six3: (TS23, RNA in situ) PMID:21267068
- Camsap2: (TS23, RNA in situ) PMID:21267068
- Mycbp2: (TS23, RNA in situ) PMID:21267068
- Hint1: (TS23, RNA in situ) PMID:12748294; (TS25, RNA in situ) PMID:12748294
- Pcgf1: (TS19, RNA in situ) PMID:11287196; (TS23, RNA in situ) PMID:21267068; 1 more
- Mirg: (TS23, RNA in situ) PMID:21267068
- Proser2: (TS23, RNA in situ) PMID:21267068
- Pprc1: (TS27, RNA in situ) PMID:16033648
- Slc25a22: (TS23, RNA in situ) PMID:21267068
- Ncald: (TS23, RNA in situ) PMID:21267068
- Fgf13: (TS22, RNA in situ) PMID:9232594; (TS17, RNA in situ) PMID:9232594
- Sos1: (TS23, RNA in situ) PMID:21267068
- Efna3: (TS20, RNA in situ) PMID:20014408
- Lancl2: (TS23, RNA in situ) PMID:21267068
- Osbpl8: (TS23, RNA in situ) PMID:21267068
- Polr2l: (TS23, RNA in situ) PMID:21267068
- Cdk5: (TS22, RNA in situ) PMID:9547506
- Flot1: (TS23, RNA in situ) PMID:21267068
- Fam81a: (TS23, RNA in situ) PMID:21267068
- Acot9: (TS23, RNA in situ) PMID:21267068
- Arfgef3: (TS23, RNA in situ) PMID:21267068
- Cyp26a1: (TS17, RNA in situ) PMID:10354487
- Tecr (trans-2,3-enoyl-CoA reductase): (TS23, RNA in situ) PMID:21267068
- Adgrg1: (TS23, RNA in situ) PMID:21267068
- Tes: (TS23, RNA in situ) PMID:21267068
- Sarm1: (TS23, RNA in situ) PMID:21267068
- Dicer1: (TS23, RNA in situ) PMID:21267068
- Kif26b: (TS23, RNA in situ) PMID:21267068
- Crnkl1: (TS27, RNA in situ) PMID:16033648
- Trip4: (TS25, RNA in situ) PMID:26924529
- Csn1s2a: (TS23, RNA in situ) PMID:21267068
- Gdap1l1: (TS23, RNA in situ) PMID:21267068
- Sars1: (TS23, RNA in situ) PMID:21267068
- Rtn4rl1: (TS21, RNA in situ) PMID:14664809; (TS28, RNA in situ) PMID:14664809
- Galnt14: (TS23, RNA in situ) PMID:21267068
- Cadm2: (TS23, RNA in situ) PMID:21267068
- Ptprr: (TS23, RNA in situ) PMID:21267068
- Gipc1: (TS22, immunohistochemistry) PMID:10414980
- Asic2: (TS23, RNA in situ) PMID:21267068
- Dazl: (TS27, RNA in situ) PMID:16033648
- Ppp2r5b: (TS23, RNA in situ) PMID:21267068
- Prmt8: (TS27, RNA in situ) PMID:16033648
- Lbh: (TS17, RNA in situ) PMID:11336496
- Dcun1d5 (defective in cullin neddylation 1 domain containing 5): (TS23, RNA in situ) PMID:21267068
- Kbtbd4: (TS23, RNA in situ) PMID:21267068
- Scg3: (TS23, RNA in situ) PMID:21267068
- Actr1a: (TS23, RNA in situ) PMID:21267068
- Ppargc1b: (TS27, RNA in situ) PMID:16033648
- Atp1b1: (TS23, RNA in situ) PMID:21267068
- Mmp25: (TS23, RNA in situ) PMID:21267068
- Negr1: (TS20, RNA in situ) PMID:39349721
- Thumpd3: (TS27, RNA in situ) PMID:16033648
- Scn8a (sodium channel, voltage-gated, type VIII, alpha): (TS23, RNA in situ) PMID:21267068
- Otop3: (TS23, RNA in situ) PMID:21267068
- Tuba3b: (TS23, RNA in situ) PMID:21267068
- Unc13a (unc-13 homolog A): (TS23, RNA in situ) PMID:21267068
- Rbfox1: (TS27, RNA in situ) PMID:16033648; (TS23, RNA in situ) PMID:21267068
- Alyref: (TS27, RNA in situ) PMID:16033648
- Armcx1: (TS23, RNA in situ) PMID:21267068
- Gramd4: (TS23, RNA in situ) PMID:21267068
- Tppp: (TS23, RNA in situ) PMID:21267068
- Lrrn1: (TS23, RNA in situ) PMID:21267068
- Tbx2 (T-box 2): (TS20, RNA in situ) PMID:8853987; (TS19, RNA in situ) PMID:18534921
- Smad1: (TS23, RNA in situ) PMID:21267068; (TS21, RNA in situ) PMID:9566949
- Mir490: (TS23, RNA in situ) PMID:21267068
- Slc16a7: (TS23, RNA in situ) PMID:21267068
- Hs3st2: (TS23, RNA in situ) PMID:21267068
- Psmb1: (TS23, RNA in situ) PMID:21267068
- Cpt1a: (TS23, RNA in situ) PMID:21267068
- Mir130b (microRNA 130b): (TS17, RNA in situ) PMID:20558326
- Map3k7: (TS23, immunohistochemistry) PMID:12711537
- Iqsec3: (TS23, RNA in situ) PMID:21267068
- Rb1: (TS22, RNA in situ) PMID:9150384
- Ubac1: (TS23, RNA in situ) PMID:21267068
- Galnt18: (TS23, RNA in situ) PMID:21267068
- Smad2: (TS21, RNA in situ) PMID:9566949; (TS23, RNA in situ) PMID:21267068; 2 more
- Tmem14c: (TS23, RNA in situ) PMID:21267068
- Crocc2: (TS23, RNA in situ) PMID:21267068
- Cetn3: (TS23, RNA in situ) PMID:21267068
- Sema4c: (TS27, RNA in situ) PMID:7656991
- Atoh1: (TS17, RNA in situ) PMID:7721778; (TS17, RT-PCR) PMID:32047912
- Frs3 (fibroblast growth factor receptor substrate 3): (TS22, RNA in situ) PMID:15094036; (TS19, RNA in situ) PMID:15094036
- Mir297a-2: (TS23, RNA in situ) PMID:21267068
- Lingo1: (TS17, RNA in situ) PMID:18848646; (TS17, RNA in situ) PMID:18297755; 1 more
- Cerk: (TS23, RNA in situ) PMID:21267068
- Rab21: (TS23, RNA in situ) PMID:21267068
- Pnpt1: (TS27, RNA in situ) PMID:16033648
- Aph1b: (TS23, RNA in situ) PMID:21267068
- Fam124b: (TS20, immunohistochemistry) PMID:23285124
- Pomt2: (TS17, RNA in situ) PMID:18490429
- Frmd5: (TS23, RNA in situ) PMID:21267068
- Tspan32: (TS23, RNA in situ) PMID:21267068
- Crebzf: (TS23, RNA in situ) PMID:21267068
- Fam171a1: (TS23, RNA in situ) PMID:21267068
- Hcn3: (TS23, RNA in situ) PMID:21267068
- Rap1gds1: (TS23, RNA in situ) PMID:21267068
- B4gat1: (TS23, RNA in situ) PMID:21267068
- Pacs1: (TS23, RNA in situ) PMID:21267068
- Cep120: (TS23, RNA in situ) PMID:21267068
- Ralgps2: (TS23, RNA in situ) PMID:21267068
- Ackr4: (TS23, RNA in situ) PMID:21267068
- Mir466g: (TS23, RNA in situ) PMID:21267068
- Retreg2: (TS23, RNA in situ) PMID:21267068
- Ccng1: (TS23, RNA in situ) PMID:21267068
- Scrg1: (TS23, RNA in situ) PMID:21267068
- St8sia1: (TS23, RNA in situ) PMID:21267068
- Plekha4: (TS23, RNA in situ) PMID:21267068
- 9330169B04Rik: (TS23, RNA in situ) PMID:21267068
- Vps29: (TS23, RNA in situ) PMID:21267068
- Srpk2: (TS23, RNA in situ) PMID:21267068
- Amelx: (TS24, immunohistochemistry) PMID:19097165; (TS22, immunohistochemistry) PMID:19097165; 2 more
- Sms: (TS23, RNA in situ) PMID:21267068
- Fbxo21: (TS23, RNA in situ) PMID:21267068
- Slc2a12: (TS23, RNA in situ) PMID:21267068
- Mir669a-2: (TS23, RNA in situ) PMID:21267068
- Agtpbp1: (TS23, RNA in situ) PMID:21267068
- Islr2: (TS17, RNA in situ) PMID:18848646
- Enox1: (TS23, RNA in situ) PMID:21267068
- Scrt2: (TS23, RNA in situ) PMID:21267068
- Chgb: (TS23, RNA in situ) PMID:21267068
- Pdzd4: (TS23, RNA in situ) PMID:21267068
- Cers4 (ceramide synthase 4): (TS23, RNA in situ) PMID:21267068
- Prkce: (TS23, RNA in situ) PMID:21267068; (TS21, immunohistochemistry) PMID:23639204
- Parvb: (TS23, RNA in situ) PMID:21267068
- Smad7: (TS23, RNA in situ) PMID:11231077
- Glul: (TS28, immunohistochemistry) PMID:23451271
- Hspa4l: (TS23, RNA in situ) PMID:21267068
- Neurod6: (TS21, RT-PCR) PMID:19877281
- Arhgef10: (TS20, RNA in situ) PMID:14508709
- Add2: (TS23, RNA in situ) PMID:21267068
- Gdi2: (TS24, RNA in situ) PMID:7543319
- Bex4: (TS21, RNA in situ) PMID:33100228
- Lfng: (TS17, RT-PCR) PMID:32047912
- Lmcd1: (TS21, RNA in situ) PMID:19877281; (TS21, RT-PCR) PMID:19877281
- Spen: (TS27, RNA in situ) PMID:16033648
- Prdm16: (TS19, RNA in situ) PMID:19853285; (TS22, RNA in situ) PMID:19853285
- Mir138-2: (TS23, RNA in situ) PMID:21267068
- Nxf2: (TS27, RNA in situ) PMID:16033648
- Sall1: (TS16, RNA in situ) PMID:11231076; (TS17, RNA in situ) PMID:11231076
- Fnbp1l: (TS23, RNA in situ) PMID:21267068
- Jag2 (jagged 2): (TS23, RNA in situ) PMID:21267068
- Noc3l: (TS23, RNA in situ) PMID:21267068
- Rb1cc1: (TS23, RNA in situ) PMID:21267068
- Lrrtm3: (TS23, RNA in situ) PMID:21267068
- Cacna1h: (TS23, RNA in situ) PMID:21267068
- Dvl3: (TS23, RNA in situ) PMID:21267068
- Cd55b: (TS23, RNA in situ) PMID:21267068
- Nrdc: (TS17, RNA in situ) PMID:9479496; (TS24, RNA in situ) PMID:9479496; 1 more
- Mir300: (TS23, RNA in situ) PMID:21267068
- Pak1: (TS28, northern) PMID:10352232; (TS23, RNA in situ) PMID:21267068
- Snap25: (TS23, RNA in situ) PMID:21267068
- Fgfr2: (TS24, RNA in situ) PMID:1315677; (TS20, RNA in situ) PMID:1667382
- Gm5546: (TS23, RNA in situ) PMID:21267068
- Cgref1: (TS23, RNA in situ) PMID:21267068
- Dusp18: (TS23, RNA in situ) PMID:21267068
- Cck: (TS22, RNA in situ) PMID:18462884; (TS20, RNA in situ) PMID:18462884; 2 more
- Csad: (TS27, RNA in situ) PMID:16033648
- Insig1: (TS23, RNA in situ) PMID:21267068
- Dusp1: (TS23, RNA in situ) PMID:21267068
- Trappc4: (TS23, RNA in situ) PMID:21267068
- Dtna: (TS21, immunohistochemistry) PMID:15261837; (TS23, RNA in situ) PMID:21267068
- Prdm12: (TS23, RNA in situ) PMID:21267068; (TS21, knock-in reporter) PMID:32180559
- Hnrnpc: (TS27, RNA in situ) PMID:16033648
- Ndufa1 (NADH:ubiquinone oxidoreductase subunit A1): (TS23, RNA in situ) PMID:21267068
- Adap1 (ArfGAP with dual PH domains 1): (TS23, RNA in situ) PMID:21267068
- Atp8a2: (TS23, RNA in situ) PMID:21267068; (TS25, RNA in situ) PMID:11015572; 1 more
- Clcn7: (TS23, RNA in situ) PMID:21267068
- Hs6st1: (TS23, RNA in situ) PMID:21267068; (TS22, RNA in situ) PMID:15499561
- Sstr2: (TS21, RT-PCR) PMID:19877281
- Cdh2: (TS23, RNA in situ) PMID:21267068; (TS20, immunohistochemistry) PMID:9240562
- Got1 (glutamic-oxaloacetic transaminase 1, soluble): (TS23, RNA in situ) PMID:21267068
- Narf: (TS23, RNA in situ) PMID:21267068
- Lep: (TS23, RNA in situ) PMID:21267068
- H2-Oa: (TS23, RNA in situ) PMID:21267068
- Nsd2: (TS21, RNA in situ) PMID:9618163
- Pou6f1: (TS23, RNA in situ) PMID:21267068
- Stra8: (TS23, RNA in situ) PMID:21267068
- Tfap2a: (TS17, RNA in situ) PMID:1989904; (TS17, RNA in situ) PMID:17984226; 1 more
- Cxadr: (TS23, RNA in situ) PMID:21267068
- Inpp4a: (TS23, RNA in situ) PMID:21267068
- Cenpo (centromere protein O): (TS23, RNA in situ) PMID:21267068
- Garnl3: (TS23, RNA in situ) PMID:21267068
- Zmat4: (TS23, RNA in situ) PMID:21267068
- Htr2c: (TS19, immunohistochemistry) PMID:10978843; (TS23, immunohistochemistry) PMID:10978843
- Slc25a38: (TS23, RNA in situ) PMID:21267068
- Igsf21 (immunoglobulin superfamily, member 21): (TS23, RNA in situ) PMID:21267068
- Lcor: (TS23, RNA in situ) PMID:21267068
- Slc26a4: (TS23, RNA in situ) PMID:21267068
- Ttc39c (tetratricopeptide repeat domain 39C): (TS23, RNA in situ) PMID:21267068
- Ciapin1: (TS23, RNA in situ) PMID:21267068
- B230354K17Rik: (TS23, RNA in situ) PMID:21267068
- Tuba8: (TS23, RNA in situ) PMID:21267068
- Snph: (TS23, RNA in situ) PMID:21267068
- Mga: (TS20, knock-in reporter) PMID:29066359; (TS17, knock-in reporter) PMID:29066359
- Rfx4 (regulatory factor X, 4 (influences HLA class II expression)): (TS17, RNA in situ) PMID:12925582
- Psd: (TS23, RNA in situ) PMID:21267068
- BC061237: (TS23, RNA in situ) PMID:21267068
- Six4: (TS17, immunohistochemistry) PMID:9551859
- Mir669a-12: (TS23, RNA in situ) PMID:21267068
- Mtmr2: (TS24, RNA in situ) PMID:12045210
- Eepd1: (TS23, RNA in situ) PMID:21267068; (TS21, RNA in situ) PMID:16139508
- Gal: (TS23, RNA in situ) PMID:21267068; (TS21, immunohistochemistry) PMID:15253936; 1 more
- Npdc1: (TS23, RNA in situ) PMID:21267068
- Csdc2: (TS23, RNA in situ) PMID:21267068
- Calca: (TS20, immunohistochemistry) PMID:19288186; (TS24, immunohistochemistry) PMID:19288186; 1 more
- Numbl: (TS20, RNA in situ) PMID:9169836
- Lrrn3: (TS17, RNA in situ) PMID:18848646; (TS23, RNA in situ) PMID:21267068
- Hecw1: (TS23, RNA in situ) PMID:21267068
- Acyp2: (TS23, RNA in situ) PMID:21267068
- Cpne4: (TS23, RNA in situ) PMID:21267068
- Diras1: (TS23, RNA in situ) PMID:21267068
- Olfm1: (TS16, RNA in situ) PMID:12385760; (TS23, RNA in situ) PMID:21267068
- Cdk16: (TS23, RNA in situ) PMID:21267068
- Map3k5 (mitogen-activated protein kinase kinase kinase 5): (TS23, RNA in situ) PMID:21267068
- Edn1: (TS23, RNA in situ) PMID:21267068
- Dennd6b: (TS23, RNA in situ) PMID:21267068
- Krt2: (TS23, RNA in situ) PMID:21267068
- Scd3: (TS23, RNA in situ) PMID:21267068
- Ctxn1: (TS23, RNA in situ) PMID:21267068
- Plxna3: (TS24, RNA in situ) PMID:11241833; (TS20, RNA in situ) PMID:11683995; 2 more
- Ilf3: (TS27, RNA in situ) PMID:16033648; (TS21, RNA in situ) PMID:11804788
- Homer1: (TS22, immunohistochemistry) PMID:32070057; (TS22, RNA in situ) PMID:32070057
- Serpinb6a: (TS23, RNA in situ) PMID:21267068
- Mad2l2: (TS23, RNA in situ) PMID:21267068
- Pak3: (TS28, northern) PMID:10352232
- Lss: (TS23, RNA in situ) PMID:21267068
- Lpin1: (TS23, RNA in situ) PMID:21267068
- Mapk8ip3: (TS23, immunohistochemistry) PMID:11274738
- Garem1: (TS23, RNA in situ) PMID:21267068
- Tex2: (TS23, RNA in situ) PMID:21267068
- Arl4c: (TS23, RNA in situ) PMID:21267068
- Snrpb2: (TS27, RNA in situ) PMID:16033648
- Prpf6: (TS27, RNA in situ) PMID:16033648
- Ppp1r18: (TS23, RNA in situ) PMID:21267068
- Pgap4: (TS23, RNA in situ) PMID:21267068
- Lmtk3: (TS23, RNA in situ) PMID:21267068
- Clasp2: (TS23, RNA in situ) PMID:21267068
- Osgin2 (oxidative stress induced growth inhibitor family member 2): (TS23, RNA in situ) PMID:21267068
- Btrc: (TS23, RNA in situ) PMID:21267068
- Lin7a: (TS23, RNA in situ) PMID:21267068
- Stx7: (TS23, RNA in situ) PMID:21267068
- Nrn1: (TS21, RT-PCR) PMID:19877281; (TS23, RNA in situ) PMID:21267068
- Mir669a-5: (TS23, RNA in situ) PMID:21267068
- Sts: (TS26, RNA in situ) PMID:9348204
- Cited4: (TS17, RNA in situ) PMID:32047912; (TS17, RT-PCR) PMID:32047912
- Rhob: (TS19, RNA in situ) PMID:10906464; (TS17, RNA in situ) PMID:10906464
- Zfp664: (TS23, RNA in situ) PMID:21267068
- Celf6: (TS27, RNA in situ) PMID:16033648
- Frs2: (TS22, RNA in situ) PMID:15094036; (TS22, immunohistochemistry) PMID:19187780
- Trim62: (TS23, RNA in situ) PMID:21267068
- Hpca: (TS23, RNA in situ) PMID:21267068
- Sanbr: (TS23, RNA in situ) PMID:21267068
- Diablo: (TS23, RNA in situ) PMID:21267068
- Dnajb5: (TS23, RNA in situ) PMID:21267068
- Xylt2: (TS23, RNA in situ) PMID:21267068
- Ptcd1: (TS27, RNA in situ) PMID:16033648
- Nt5c3 (5'-nucleotidase, cytosolic III): (TS23, RNA in situ) PMID:21267068; (TS20, RNA in situ) PMID:11180800; 1 more
- Hnrnpdl (heterogeneous nuclear ribonucleoprotein D-like): (TS27, RNA in situ) PMID:16033648
- Pdpk1: (TS23, RNA in situ) PMID:21267068; (TS21, RNA in situ) PMID:12711546
- Khdc3: (TS23, RNA in situ) PMID:21267068
- Osbpl6: (TS23, RNA in situ) PMID:21267068
- Mir466c-1: (TS23, RNA in situ) PMID:21267068
- Pxt1: (TS23, RNA in situ) PMID:21267068
- Ncor2 (nuclear receptor co-repressor 2): (TS23, RNA in situ) PMID:21267068
- Slc4a8: (TS23, RNA in situ) PMID:21267068
- Zcchc18: (TS23, RNA in situ) PMID:21267068; (TS27, RNA in situ) PMID:16033648
- Slc25a14: (TS23, RNA in situ) PMID:21267068
- Nsun3: (TS17, RNA in situ) PMID:23816522
- Mir207: (TS23, RNA in situ) PMID:21267068
- Gtf2ird1: (TS23, immunohistochemistry) PMID:12971990; (TS17, immunohistochemistry) PMID:12971990; 4 more
- Mrpl20: (TS23, RNA in situ) PMID:21267068
- Abcb9: (TS23, RNA in situ) PMID:21267068
- Ttc33: (TS23, RNA in situ) PMID:21267068
- Nol8: (TS27, RNA in situ) PMID:16033648
- Mir96: (TS20, RNA in situ) PMID:30578296
- Pkia: (TS23, RNA in situ) PMID:21267068
- Ptpn3: (TS23, RNA in situ) PMID:21267068
- Gpd1l: (TS23, RNA in situ) PMID:21267068
- Bhlhb9: (TS23, RNA in situ) PMID:21267068
- Tmtc1: (TS23, RNA in situ) PMID:21267068
- Krt8: (TS17, immunohistochemistry) PMID:23643939
- Rnf14: (TS23, RNA in situ) PMID:21267068
- Mfsd2a: (TS23, RNA in situ) PMID:21267068
- Rbm15b: (TS27, RNA in situ) PMID:16033648
- Tdrkh: (TS27, RNA in situ) PMID:16033648
- Ankmy2: (TS23, RNA in situ) PMID:21267068
- Slitrk3: (TS26, RNA in situ) PMID:19924824; (TS23, RNA in situ) PMID:21267068
- Mir679: (TS23, RNA in situ) PMID:21267068
- Fgf9: (TS22, RNA in situ) PMID:16123981
- Lrp12: (TS23, RNA in situ) PMID:21267068
- Grin1: (TS23, RNA in situ) PMID:21267068
- Fam199x: (TS23, RNA in situ) PMID:21267068
- Ywhah: (TS23, RNA in situ) PMID:21267068
- Tbce: (TS23, RNA in situ) PMID:21267068
- Slc38a1: (TS23, RNA in situ) PMID:21267068
- Mapre2: (TS23, RNA in situ) PMID:21267068
- Kcnt1: (TS23, RNA in situ) PMID:21267068
- Gba2: (TS23, RNA in situ) PMID:21267068
- Gdnf: (TS27, RNA in situ) PMID:9448325; (TS26, RNA in situ) PMID:9448325; 1 more
- Cul2: (TS23, RNA in situ) PMID:21267068
- Rbm45: (TS27, RNA in situ) PMID:16033648
- Rxrg: (TS19, RNA in situ) PMID:9682978; (TS23, RNA in situ) PMID:21267068; 1 more
- Zrsr2: (TS27, RNA in situ) PMID:16033648
- Phox2b: (TS20, RNA in situ) PMID:14522873
- Ifrd1: (TS23, RNA in situ) PMID:21267068
- Kctd8: (TS23, RNA in situ) PMID:21267068
- A130023I24Rik: (TS23, RNA in situ) PMID:21267068
- Nwd2: (TS23, RNA in situ) PMID:21267068
- Celf2: (TS27, RNA in situ) PMID:16033648
- Frat1: (TS27, knock-in reporter) PMID:10534617
- Ppp1r1c: (TS21, RNA in situ) PMID:16139508; (TS23, RNA in situ) PMID:21267068
- Kif2a: (TS23, RNA in situ) PMID:21267068
- Inka2 (inka box actin regulator 2): (TS17, RNA in situ) PMID:26292052
- Tbpl1: (TS23, RNA in situ) PMID:21267068
- Efnb1: (TS20, RNA in situ) PMID:20014408; (TS21, RNA in situ) PMID:7649373
- Sike1: (TS23, RNA in situ) PMID:21267068

Structure: trigeminal ganglion
Identifier: EMAPA:16797
Parent terms: is a cranial ganglion
